CHRNG (Homo sapiens): relations recorded in MSigDB transcription factor motif sets

CHRNG has its expression controlled by MYOD1; REPIN1; TAL1; TCF3; TFAP4.